Organism: Homo sapiens
Source: ChEA3 tissue library, upper GI
Content: genes co-expressed with the factor in samples of this tissue

Co-expressed genes (300):
ST13P21, DNM1P34, CTD-2213F21.1, ARMC12, RLBP1, TMEM132C, OR7E104P, RPS3AP42, RP11-228M15.1, RANBP6, PPP1R2P4, PTPDC1, RPS2P4, RP11-56B16.2, RTP4, MYCN, CDH19, C9, ZFHX4, MEGF10, GLUD1P3, PTN, RBL1, APPL2, TXNDC16,
ZNF618, PGGT1B, TRPC4, NRIP3, SSBP2, ENPP7P10, RP11-638L3.4, RP11-757C15.4, THAP10, EXOC8, COG5, ZNF559-ZNF177, ATAD2B, RP11-95P9.1, MVB12A, KRT8P51, ZMAT4, GAS1, RP11-261C10.7, IFT81, MTCO2P2, RPUSD2, COLGALT2, ARID1A, MPZ,
NEURL3, EIF4A1P2, NOL8, ACOX3, PCDHGC3, EGFLAM, RP11-402J6.3, MSX2, TMEM243, PHF21A, CYP27C1, PRADC1, TBCK, OLFML2A, GOLGA8T, CCDC127, SYN3, ZKSCAN8, GAB1, EFNB3, SERPINE2, GATAD2B, ADGRF3, RP11-390M11.1, COLQ,
HDX, ZEB2, NPAP1P2, SASS6, TFB1M, RIMBP3B, SNRNP35, IL17B, DLX1, COL24A1, ASAP1, CHD9, KCNH8, CDH11, CA5BP1, MSL1, DIP2B, TIPE3, OCA2, ADAMTS16, AC027612.3, NFIA, ST3GAL5, METTL6, ADGRL2,
ADGRG6, TERF1P4, TENM3, VCAN, KATNAL2, PSD3, GPRASP3, EPS15P1, HYPK, FEZ2, DDX11L9, TNFRSF25, HSPA1A, THUMPD1, SULT1C5P, NCOA2, ATF2, TCF4, GOLGA8N, GALNT16, CTDSPL, TWIST2, LRRTM4, MDGA1, NSD1,
TGIF2, STK11IP, GFM2, RADIL, TMEM213, NAALAD2, SS18L1, OR2A9P, ZNF449, MED9, ATP1A2, SYT10, RP11-382A20.3, NIM1K, MCOLN2, TASOR2, ZNF207, GDF6, ARHGEF1, PON3, COL20A1, SRGAP2D, CMB9-22P13.1, FAN1, PHACTR2,
CELA2A, GPC4, IL17RD, ABI2, ANKRD23, IKZF4, DUSP19, IGHVII-44-3, CASTOR1, LCK, CSNK1G3, PGAM1P5, PXDN, CCDC50, CPHL1P, MYLIP, RP11-613F7.1, VDAC1P8, RP11-161H23.8, ZNF721, PRAMEF19, PRX, ANGEL2, LRRC37A7P, RP11-112N19.2,
PTPRZ1, WSB1, HIF3A, RP11-567M21.3, FAM86B1, PPFIBP1, PTMAP8, PPP1R8, PIGX, PNPLA1, PBX1, ZNF81, RP11-624J6.2, PDE6C, FBXO5, SNX7, CCDC91, SGCB, MIA3, TCF12, ABCG5, WHAMMP2, RNASEH2A, MAMSTR, CALU,
RP11-434D12.1, ARHGAP15, FOS, QKI, RP11-226E21.4, FAM133CP, RIMBP3, CIMAP1C, GFPT1, DPY19L3, RPL21P1, LRRC45, AP000866.1, TTC14, AC013399.3, MMP2, P2RX5-TAX1BP3, RP11-574F21.3, RP11-791G16.2, RP11-1023L17.1, RP11-558O12.1, SCAPER, PEG3, FAM120B, KMT2E,
SMLR1, CERT1, GABRA1, C11orf24, ZMAT1, FUT4, H2BW2, RP11-428G5.7, APC, GEMIN8P3, GGCX, KLHL29, CTNNAL1, RP11-179D22.1, UPF3AP2, LETM2, TBCCD1, DLG1, RHOJ, ANOS1, BMP4, FBLN2, SNRPCP17, RP1-66C13.4, BRWD1,
ZFP62, RP11-498D10.8, MILR1, COA5, GSTA11P, ADGRB3, ASIC3, TNKS, PLCH1, RBM39, AC006014.8, EXT1, STAT4, SEC24A, PIP4P2, ANKRD39, ZNF542P, VPS54, SLC25A42, PPP1R9A, CBX4, FTH1P3, PNN, USP49, RP3-393E18.1,
NGFR, CPN2, AC026150.6, SCFD1, ROR2, ZNF214, MIOX, RNF145, AC079807.3, RBM43, CPED1, AC105402.3, HDAC6, TMTC2, RSL24D1P6, COL16A1, OR7E66P, PSTK, RP11-389O22.4, IGF2BP1, HSPB9, CTD-2302E22.1, TSLIG1, ZNF726, SOST

Transcription factor: ARID2 (AT-rich interaction domain 2)
